GO term: DBIRD complex
Species: Xenopus laevis
Database: Gene Ontology annotations
Description: A protein complex that associates with mRNP particles and RNA polymerase II and is proposed to integrate transcript elongation with the regulation of alternative splicing. In humans it is composed of the proteins KIAA1967/DBC1 and ZNF326/ZIRD.
Identifier: GO:0044609
Parent terms: is a intracellular protein-containing complex
Aspect: cellular component
Evidence codes: ISS sequence or structural similarity

Genes annotated directly (1):
- znf326.S (zinc finger protein 326 S homeolog): part of, ISS
